Organism: Mus musculus
Source: Mouse Genome Informatics, Mammalian Phenotype annotations of single-gene genotypes

Genes whose perturbation gives this phenotype (25):
- Abca5 (ATP-binding cassette, sub-family A member 5): Abca5<tm1Akya>/Abca5<tm1Akya> PMID:15870284
- Alkal2 (ALK and LTK ligand 2): Alkal2<em1(IMPC)J>/Alkal2<em1(IMPC)J>
- Amotl2 (angiomotin-like 2): Amotl2<em1(IMPC)Mbp>/Amotl2<em1(IMPC)Mbp>
- Bey (bulgy-eye): Bey/Bey<+> PMID:9626498
- Cisd2 (CDGSH iron sulfur domain 2): Cisd2<tm1Tfts>/Cisd2<tm1Tfts> PMID:19451219
- Ddr2 (discoidin domain receptor family, member 2): Ddr2<slie>/Ddr2<slie> PMID:18483174
- Fgf9 (fibroblast growth factor 9): Fgf9<Eks>/Fgf9<Eks> PMID:12140681
- Fgfr2 (fibroblast growth factor receptor 2): Fgfr2<tm2.3Dsn>/Fgfr2<+> PMID:11274405; Fgfr2<tm4Lni>/Fgfr2<+> PMID:15316116; Fgfr2<tm1Schl>/Fgfr2<+> PMID:17132737; 2 more
- Foxf2 (forkhead box F2): Foxf2<W174R>/Foxf2<+> PMID:22022403
- Gcn1 (GCN1 activator of EIF2AK4): Gcn1<em2Itohk>/Gcn1<em2Itohk> PMID:32324833
- Itgb1bp1 (integrin beta 1 binding protein 1): Itgb1bp1<tm1Ref>/Itgb1bp1<tm1Ref> PMID:17567669
- Lhfpl2 (lipoma HMGIC fusion partner-like 2): Lhfpl2<vgim>/Lhfpl2<vgim> PMID:26964900
- Lmna (lamin A): Lmna<Dhe>/Lmna<+> PMID:20376364
- Map3k1 (mitogen-activated protein kinase kinase kinase 1): Map3k1<goya>/Map3k1<goya> PMID:26542706
- Mmp14 (matrix metallopeptidase 14 (membrane-inserted)): Mmp14<sabe>/Mmp14<sabe>
- Mthfr (methylenetetrahydrofolate reductase): Mthfr<tm1Rzn>/Mthfr<tm1Rzn> PMID:11181567
- Mut1293: Mut1293/Mut1293<+>
- Pdcd1 (programmed cell death 1): Pdcd1<tm1Hon>/Pdcd1<tm1Hon> PMID:11209085
- Sh3pxd2b (SH3 and PX domains 2B): Sh3pxd2b<nee>/Sh3pxd2b<nee> PMID:19669234; Sh3pxd2b<tm1.1Arte>/Sh3pxd2b<tm1.1Arte> PMID:27711054
- Snrnp200 (small nuclear ribonucleoprotein 200 (U5)): Snrnp200<tm1b(KOMP)Mbp>/Snrnp200<+>
- Tcof1 (treacle ribosome biogenesis factor 1): Tcof1<tm1Mjd>/Tcof1<+> PMID:15042714
- Thim (thymoma insertional mutation): Thim<Tg(Myh6-TGFB1)1Ljf>/Thim<+> PMID:10644977
- Tom1l2 (target of myb1-like 2 (chicken)): Tom1l2<Gt(XG909)Byg>/Tom1l2<+> PMID:18343975
- Tpo (thyroid peroxidase): Tpo<R479C>/Tpo<R479C> PMID:16762971
- Zfp469 (zinc finger protein 469): Zfp469<em1Chms>/Zfp469<em1Chms> PMID:34368841

Phenotype: exophthalmos
forward displacement, bulging, or protrusion of one or both eyeballs
Identifier: MP:0002750
Synonyms: bulging eyes; ocular proptosis; proptosis; protruding eyes
Parent terms: is a abnormal eye distance/ position
